Organism: Homo sapiens
Source: Alliance of Genome Resources disease annotations
Evidence codes: IAGP association of genotype and phenotype; IEP expression pattern

Associated genes (3):
- HGF (hepatocyte growth factor): marker, IEP PMID:9308731
- MET (MET proto-oncogene, receptor tyrosine kinase): marker, IEP PMID:9308731
- PTEN (phosphatase and tensin homolog): implicated, IAGP PMID:19246520

Further genes annotated to more specific terms (58):
ARID1A, IGF1R, LLGL1, GAS7, PECAM1, TP53, FGFR1, COQ6, PHOX2B, ERCC2, NME1-NME2, PRUNE1, NTRK1, LIN28B, VEGFA, SNCA, BDNF, SIX1, CHAF1A, NME2, CD55, SCNN1A, NSD1, LATS2, HIF1A,
ALK, KDR, NODAL, ARID1B, MXI1, IGF1, NKAIN2, LTK, CDKN1A, CYP2E1, GDNF, MTFP1, NME1, SMARCB1, LZTR1, IGFBP3, CDKN2A, NF2, ALOX5AP, ATAD5, SNRPE, BGLAP, SERPINE1, KIF1B, KIT,
MYCN, CAV1, LLGL2, NF1, KDM4B, ARTN, NME2P1, PRAME

Disease: peripheral nervous system neoplasm
A nervous system cancer that is located in the peripheral nervous system.
Identifier: DOID:1192
Synonyms: neoplasm of peripheral nerve; peripheral nerve neoplasm; peripheral nerve neoplasms; Peripheral Nerve Neoplasms, Benign; Peripheral Nerve Neoplasms, Malignant; Peripheral Nerve Neoplastic Infiltration
Parent terms: is a nervous system cancer; is a peripheral nervous system disease; is a Nervous System Neoplasms
Child terms with annotated genes: autonomic nervous system neoplasm (29); cranial nerve malignant neoplasm (2); peripheral nerve sheath neoplasm (17); Nerve Sheath Neoplasms (34)
